Set: TG(22:2(13Z,16Z)/22:4(7Z,10Z,13Z,16Z)/22:4(7Z,10Z,13Z,16Z))
Species: Homo sapiens
Database: Harmonizome dataset HMDB Metabolites of Enzymes
Link: http://www.hmdb.ca/metabolites/HMDB54552
Set type: metabolite
Association: protein-metabolite associations by manual literature curation
Measurement: association by literature curation

Genes (34):
- LPL (lipoprotein lipase)
- APOE (apolipoprotein E)
- P4HB (prolyl 4-hydroxylase subunit beta)
- CPT2 (carnitine palmitoyltransferase 2)
- CEL (carboxyl ester lipase)
- APOB (apolipoprotein B)
- LIPA (lipase A, lysosomal acid type)
- MTTP (microsomal triglyceride transfer protein)
- LIPG (lipase G, endothelial type)
- MOGAT2 (monoacylglycerol O-acyltransferase 2)
- APOC3 (apolipoprotein C3)
- CPT1A (carnitine palmitoyltransferase 1A)
- LIPF (lipase F, gastric type)
- LIPE (lipase E, hormone sensitive type)
- SLC27A1 (solute carrier family 27 member 1)
- APOA4 (apolipoprotein A4)
- APOA1 (apolipoprotein A1)
- PNLIPRP2 (pancreatic lipase related protein 2 (gene/pseudogene))
- PNPLA4 (patatin like domain 4, phospholipase and triacylglycerol lipase)
- APOA5 (apolipoprotein A5)
- PNLIP (pancreatic lipase)
- CES1 (carboxylesterase 1)
- PNPLA3 (patatin like domain 3, 1-acylglycerol-3-phosphate O-acyltransferase)
- MGLL (monoglyceride lipase)
- DGAT1 (diacylglycerol O-acyltransferase 1)
- DGAT2 (diacylglycerol O-acyltransferase 2)
- MOGAT1 (monoacylglycerol O-acyltransferase 1)
- LIPC (lipase C, hepatic type)
- CETP (cholesteryl ester transfer protein)
- PLB1 (phospholipase B1)
- PNLIPRP1 (pancreatic lipase related protein 1)
- MOGAT3 (monoacylglycerol O-acyltransferase 3)
- CPT1B (carnitine palmitoyltransferase 1B)
- CD36 (CD36 molecule (CD36 blood group))
